# Hodgkin lymphoma

Organism: Homo sapiens
Source: Enrichr library Rare Diseases GeneRIF ARCHS4 Predictions
Set type: genes associated with a disease
Resource: https://www.ncbi.nlm.nih.gov/gene/about-generif

Genes (200):
ADAM8, ADCY7, ADGRE2, ADGRE5, ADORA2A, ADPRH, AKNA, ALOX5, AMPD3, AOAH, AP5B1, APBB1IP, APOBR, ARAP1, ARHGAP27, ARHGAP30, ARHGAP4, ARHGAP45, ARHGEF1, ARHGEF2, ARID5A, ARRB2, BCL3, C5AR1, CCDC88B,
CCR1, CCR5, CD4, CD40, CD48, CD53, CDC42SE1, CH507-9B2.1, CHST11, CORO1A, CRTC2, CSF2RB, CSK, CTSS, CTSZ, CYBA, CYTH1, CYTH4, DENND1C, DHX58, DOCK2, DOCK8, DOK3, EFHD2, EHBP1L1,
EHD1, ELF4, ELL, EMILIN2, FBRS, FCGR2B, FERMT3, FGR, FMNL1, FNBP1, GBP2, GMIP, GNAI2, GPR132, GPSM3, GRAMD1A, GRK2, GRK6, GRN, HCK, HCLS1, HELZ2, HLA-A, HLA-B, HLA-DRB1,
HLA-E, ICAM1, IL10RA, IL17RA, IL4R, IRF1, IRF5, IRF7, IRF9, ITGAX, KLF13, LAPTM5, LCP1, LCP2, LGALS9, LILRB1, LILRB2, LILRB3, LILRB4, LITAF, LSP1, LYN, MAN2B1, MAPKAPK2, MBD2,
MGAT1, MOB3A, MSC, MX2, MYO1G, MYO9B, NADK, NBEAL2, NCF1, NCF1B, NCF1C, NCF2, NCKAP1L, NFKB1, NFKB2, NFKBIE, NINJ1, NLRC5, NOD2, OAS2, OGFR, OSCAR, PARP10, PARP14, PARVG,
PIK3AP1, PIK3CD, PIK3R5, PILRA, PIM3, PLCB2, PLEKHO1, PLEKHO2, PPM1M, PPP1R18, PRKCD, PSD4, PTAFR, PTK2B, PTPN6, RAB35, RAC2, RAPGEF1, RASAL3, RASSF5, RELB, RELT, RFTN1, RHOG, RIN3,
RNF19B, RPS6KA1, RUNX3, SASH3, SBNO2, SH3BP1, SIGLEC1, SIGLEC9, SIPA1, SLAMF1, SLAMF7, SLC15A3, SLC43A2, SMAP2, SPI1, SQOR, STAT5A, STAT6, STK40, STX11, STXBP2, SUN2, TAP1, TCIRG1, TEP1,
TFEB, TGFB1, THEMIS2, TICAM1, TLN1, TLR2, TLR8, TMC6, TNFAIP2, TNFAIP8, TNFRSF14, TNFRSF1B, TNIP1, TRAF1, TRIM25, TYK2, TYMP, UBALD2, UNC93B1, VASP, VAV1, WAS, WDFY4, WIPF1, ZC3H12A
